GO term: triglyceride catabolic process
Species: Xenopus laevis
Database: Gene Ontology annotations
Description: The chemical reactions and pathways resulting in the breakdown of a triglyceride, any triester of glycerol.
Identifier: GO:0019433
Synonyms: triacylglycerol catabolic process; triacylglycerol catabolism; triglyceride breakdown; triglyceride catabolism; triglyceride degradation
Parent terms: is a triglyceride metabolic process; is a acylglycerol catabolic process
Aspect: biological process
Evidence codes: IEA electronic annotation

Genes annotated directly (3):
- lipe.S (lipase, hormone-sensitive S homeolog): acts upstream of or within, IEA
- lpl.S (lipoprotein lipase S homeolog): acts upstream of or within, IEA
- lipe.L (lipase, hormone-sensitive L homeolog): acts upstream of or within, IEA
